telomere cap complex
Rattus norvegicus, Gene Ontology annotations

A complex of DNA and protein located at the end of a linear chromosome that protects and stabilizes a linear chromosome.

Identifier: GO:0000782
Parent terms: is a protein-DNA complex; part of chromosome, telomeric repeat region
Child terms with annotated genes: nuclear telomere cap complex (11)
Aspect: cellular component
Evidence codes: IEA electronic annotation; ISO sequence orthology

Genes annotated directly (1):
- Terf2 (telomeric repeat binding factor 2): part of, IEA; ISO

Further genes annotated to more specific terms (10):
Acd, Ctc1, Pot1, Pot1b, Stn1, Ten1, Terb1, Terf1, Terf2ip, Tinf2
